Organism: Rattus norvegicus
Source: Gene Ontology annotations
Aspect: biological process
Evidence codes: IEA electronic annotation; ISO sequence orthology

Genes annotated directly (6):
- Cnot1 (CCR4-NOT transcription complex, subunit 1): involved in, IEA; ISO
- Cnot2 (CCR4-NOT transcription complex, subunit 2): involved in, IEA; ISO
- Cnot6 (CCR4-NOT transcription complex, subunit 6): involved in, ISO
- Cnot6l (CCR4-NOT transcription complex, subunit 6-like): involved in, IEA; ISO
- Pan2 (poly(A) specific ribonuclease subunit PAN2): involved in, IEA
- Pan3 (poly(A) specific ribonuclease subunit PAN3): acts upstream of or within, ISO | involved in, IEA

GO term: positive regulation of cytoplasmic mRNA processing body assembly
Any process that increases the rate, frequency, or extent of the aggregation, arrangement and bonding together of proteins and RNA molecules to form a cytoplasmic mRNA processing body.
Identifier: GO:0010606
Parent terms: is a regulation of cytoplasmic mRNA processing body assembly; is a positive regulation of organelle assembly
Regulates: positively regulates P-body assembly
